positive regulation of calcium ion transport into cytosol
Gallus gallus, Gene Ontology annotations

Any process that increases the rate of the directed movement of calcium ions into the cytosol of a cell. The cytosol is that part of the cytoplasm that does not contain membranous or particulate subcellular components.

Identifier: GO:0010524
Parent terms: is a positive regulation of cytosolic calcium ion concentration; is a regulation of calcium ion transport into cytosol; is a positive regulation of calcium ion transmembrane transport
Regulates: positively regulates calcium ion transport into cytosol
Aspect: biological process
Evidence codes: IEA electronic annotation

Genes annotated directly: involved in, IEA (4):
TRPC3, CAV1, P2RX4, P2RX7
